GT3TKB
Homo sapiens, Harmonizome dataset COSMIC Cell Line Gene Mutation Profiles

Set type: cell line
Association: gene-cell line associations by mutation of gene in cell line
Measurement: gene mutation by data aggregation

Genes (460):
ABHD8, MARCHF2, PFAS, NSL1, MYO18B, PRSS35, MYO1A, RCAN2, CLEC11A, TRHDE, ALOXE3, MMP17, PREX2, FZD4, KRTAP10-2, AP3B2, SENP3, LYPD2, XYLT1, BCKDHA, MYLK, MIS18A, DMD, SERPINF1, CLIP3,
CITED1, SPATA31F1, B3GNT2, PXDN, TP53, RBM19, N4BP2, ZFHX4, KIAA1217, FILIP1, USP1, ZFP91-CNTF, CNOT1, NOXA1, OR2AG1, SFR1, ANLN, SMC1A, TTK, KDM4E, KDM5C, BRINP2, ADAMTSL2, XKR4, RIT2,
NDUFAB1, HINT1, MTPAP, RTL6, PIEZO2, MEGF11, ZFP91, HRNR, MRPL45, HIRA, STAT5A, PRAMEF2, UNKL, SRGAP1, SNTG2, CALN1, RTN1, UNC79, ASB7, CRYL1, SPAG9, WNK1, TCP10L2, ADAMTS7, ANO7,
PHOSPHO1, UBA7, CALCR, LENG1, FIGNL1, RBM12, TAS1R1, SLC38A10, KIF5A, DACH2, ATP8B3, GABRG1, FLCN, SMARCA4, GABRB2, TSPAN11, CCDC87, FCGR3B, PHRF1, B4GALNT3, TRIM50, CSMD3, ALDH1L1, CLCA2, MAP4,
ZNF213, ITGA8, OR1L1, PPP1CB, GPR174, FLG2, FOXH1, SNX29P2, ST14, CR1, ERV3-1, SCGN, USP7, MYO7A, SERPINA5, FBRS, SAT2, MARF1, ZNF34, ZNF268, ZNF747, SLC35G5, ZNHIT1, SLC28A2, PRSS12,
ZNF750, MARCHF7, TGFBRAP1, ISCU, ENTPD2, ZNF716, ZNF317, PRKDC, ITFG1, NCSTN, EPB42, HIP1, CLTA, NOS1, SLC23A2, ERBB2, FOXP2, PRL, VAT1L, AKAP13, SPATA17, ALDH8A1, ARAP1, DMRTC2, TTBK2,
PNP, PTPRZ1, TANC1, FCRLA, GOLGA8IP, KRTAP19-6, NRBF2, CSMD1, GIMAP5, CDKL2, LHX3, ESR1, ADGRE3, PRAMEF1, COL5A2, LMTK1, OR1Q1, BUD13, WNT10A, ZFYVE9, DTL, CFAP44, OR51T1, INPP5D, CXCR2,
OR8U1, ESPN, RBMXL2, CABS1, ANP32CP, TLN2, F5, CYP2A7, SBK1, DRD3, LOXHD1, MSRB3, RIMBP2, RYR3, MRO, ERGIC3, OR10J1, STRADA, GKN1, PPEF2, OR13C2, BAZ2A, IL17RC, ZNF467, KCNU1,
ZKSCAN3, SYNPO2, DLGAP2, SEC24D, EBAG9, CHD5, PHKG1, NMT1, SELP, DNMT3A, PFKL, FBXL18, AGMO, MYCBP2, NF1, MUC4, DUSP8, UGGT2, PIGS, SLC12A2, TGM4, FERMT1, EPPK1, GSTK1, DNASE1,
LTBP2, COL2A1, MRPL17, PROC, ELFN1, SLC45A4, PPP1R12B, SSC5D, PPFIA3, ZNF320, SPTA1, POSTN, PCID2, ZNF662, NECTIN1, MYO16, SLC27A3, RBMXL3, COL24A1, PALLD, USH1C, ST3GAL4, KL, MYL3, KIRREL1,
TRIM3, FOLH1, ZC3H6, NID2, HLA-C, JPH1, H2BC15, NOTCH4, PDS5A, NR4A2, PROM2, SPTLC3, SPMIP8, RPRD2, ESPL1, OR10V1, MARCO, TRIM29, ZNF394, ABLIM2, MATR3, PLCH2, CYP2A13, B3GNT1, TMEM270,
CBX8, MAP1A, NDUFAF1, MUC5AC, PIAS4, ABCA10, DCLRE1B, NBR1, MYO3A, RAI1, LINGO1, SERTAD4, MASTL, ALDH3A2, IKZF3, MDM4, TMCO4, NRXN3, PRKCI, SOCS6, VAX1, TSPYL1, MGAM, ZNF479, VPS11,
ATP8B4, TTN, CD58, LPCAT3, LMOD2, CPA1, BICRAL, PKD2L1, STX18, NUP98, ZNF99, TTC23, ARMCX4, VCAN, MEGF10, FBH1, BCAN, REST, KNL1, OR11H4, KMT2C, MYO15A, GPSM3, DLG4, SMG5,
HDAC4, ARSF, PHLPP2, EXPH5, GDF2, SEPTIN9, CEBPZ, PAQR5, UGT2B15, TEX2, CHIT1, DHRS7B, COL6A5, FREM1, POLN, METTL25B, FUBP1, PRAG1, MYO9A, OR5D13, TENT4B, RELN, DNAJC28, IL37, ZNF33A,
CTSB, RELT, PPL, SCG2, USP43, CLEC18C, SOX13, ZC3H13, CLIP4, UTS2B, EPHB2, UNC80, CADPS2, PCCB, LAMC2, HOXB13, KLF17, ZNF687, AKAP9, NOC4L, SCRIB, CSPG4, TBXAS1, PASD1, BEND2,
SEMA3F, FZD3, OFCC1, USH2A, KRTAP5-2, CSRNP3, CNTN6, PAG1, DIAPH3, PER3, HEATR5B, XRN2, SNX29P1, LPCAT1, NSD1, TTYH1, KRTAP10-4, GNPAT, HNF1B, OR13C3, CDSN, WDR45B, TMEM39B, GABRB3, TPTE,
SYN3, DNAH5, TSNARE1, NR0B1, KRTAP1-4, CTR9, SERPINA2, LGR6, DCLRE1C, NCBP1, MYO19, TRPV5, FGB, ADRA2B, DNAH17, MGAT3, FAM167B, KRTAP13-4, ATR, ELOA2, ST6GALNAC1, MGAT4B, USP4, ROBO2, AKR1B15,
PEAK1, TF, SLC35B1, TRIM58, LCTL, MAML3, KLHL30, ABHD12B, UBN2, LRCH3, MYH6, TOP3B, FBN1, LRP3, CPS1, ITGB2, CDH7, RNF213, MUC5B, RANGAP1, SYTL2, PRAMEF12, TSPAN3, ZNF804B, FREM2,
SLC5A8, THG1L, NEK8, WDR5B, JMJD6, NOTCH1, ALDH16A1, H19, ABCA13, PRR23C
